# Monocyte-derived cell, Brain, Melanoma

Organism: Homo sapiens
Source: CellMarker 2.0
Tissue: Brain
Condition: Melanoma

Marker genes (1):
- CD68 (CD68 molecule): experiment (PMID 34691054)

Papers: CD11c+CD163+ Cells and Signal Transducer and Activator of Transcription 3 (STAT3) Expression Are Common in Melanoma Leptomeningeal Disease. Frontiers in immunology 2021 (PMID 34691054)
